NCKAP1 (Homo sapiens): relations recorded in curated interaction databases

NCKAP1 interacts with ABI1 (IntAct/BioGRID/HPRD) [PMID 11418237, 15048123, 16055720, 26344197, 26496610, 27173435 and 4 more]; ABI2 (IntAct/DIP/BioGRID) [PMID 19363480, 21107423, 24357318, 24439376, 28514442, 33961781 and 2 more]; ABL1 (BioGRID) [PMID 35271311, 36736316]; ABL2 (BioGRID) [PMID 35271311, 36736316]; ACACA (BioGRID) [PMID 35831314]; ACTA1 (BioGRID) [PMID 22863883]; ACTB (BioGRID/HPRD) [PMID 9463375, 35271311, 35831314]; ACTC1 (BioGRID) [PMID 30890647]; ACTG1 (BioGRID) [PMID 26344197, 35271311]; ADNP2 (BioGRID) [PMID 35271311]; AMZ1 (IntAct/BioGRID) [PMID 28514442, 33961781]; APBB1 (HPRD) [PMID 16055720]; APBB2 (IntAct) [PMID 32814053]; ARFGEF1 (BioGRID) [PMID 35831314]; ARHGAP12 (BioGRID) [PMID 33961781]; ARHGAP24 (BioGRID) [PMID 36168627]; ATG7 (BioGRID) [PMID 35831314]; ATP2A2 (DIP) [PMID 24357318]; ATXN3 (BioGRID) [PMID 30455355]; AURKB (IntAct/BioGRID) [PMID 32707033]; BAIAP2 (IntAct/BioGRID) [PMID 26186194, 28514442, 33961781, 35271311]; BAP1 (BioGRID) [PMID 35446349]; BICD1 (BioGRID) [PMID 28718761]; BICD2 (BioGRID) [PMID 28718761]; BIRC3 (BioGRID) [PMID 30948266].
NCKAP1 interacts with BRK1 (IntAct/DIP/BioGRID/HPRD) [PMID 8605018, 12181570, 19363480, 21107423, 22863883, 24357318 and 3 more]; C10orf88 (IntAct/BioGRID) [PMID 28514442, 33961781]; C9orf78 (BioGRID) [PMID 35241646]; CAMK2D (IntAct) [PMID 29426014]; CAP2 (BioGRID) [PMID 22863883]; CBLC (IntAct/BioGRID) [PMID 28514442, 33961781]; CCAR2 (BioGRID) [PMID 35831314]; CCNF (BioGRID) [PMID 36114006]; CDH23 (IntAct/BioGRID) [PMID 27173435]; CDIPT (DIP) [PMID 24357318]; CDKN2A (BioGRID) [PMID 22863883]; CEP128 (IntAct/BioGRID) [PMID 26638075]; CEP152 (IntAct/BioGRID) [PMID 26638075]; CEP192 (IntAct) [PMID 35709258]; CFTR (IntAct) [PMID 36012204]; CGB2 (IntAct/BioGRID) [PMID 28514442, 33961781]; CLUH (BioGRID) [PMID 22863883]; COG6 (IntAct/BioGRID) [PMID 28514442]; COPS5 (BioGRID) [PMID 31950832]; CSNK1G3 (BioGRID) [PMID 35271311]; CUL4A (BioGRID) [PMID 32235678]; CUL9 (BioGRID) [PMID 31343991]; CYFIP1 (IntAct/DIP/BioGRID/HPRD) [PMID 9463375, 15294869, 15296760, 19363480, 21107423, 22863883 and 7 more]; CYFIP2 (IntAct/BioGRID/HPRD) [PMID 12181570, 15048123, 16055720, 26344197, 33961781, 35271311 and 1 more]; DIABLO (BioGRID) [PMID 35831314].
NCKAP1 interacts with DNM1 (HPRD) [PMID 9463375]; DNMBP (BioGRID/HPRD) [PMID 14506234]; DST (DIP) [PMID 24357318]; DTNBP1 (IntAct/BioGRID) [PMID 26186194, 28514442, 33961781]; EFTUD2 (BioGRID) [PMID 28515276]; EGFR (IntAct/BioGRID) [PMID 35384245]; EIF4G1 (BioGRID) [PMID 35831314]; ENAH (BioGRID/HPRD) [PMID 16055720, 35271311]; EPHA4 (IntAct/BioGRID) [PMID 35384245]; EPHA7 (IntAct/BioGRID) [PMID 35384245]; EPHB2 (IntAct/BioGRID) [PMID 35384245]; EPS8L1 (BioGRID) [PMID 33961781]; ESR1 (IntAct/BioGRID) [PMID 31527615]; ESR2 (BioGRID) [PMID 29509190]; ETF1 (BioGRID) [PMID 26344197]; EZH2 (BioGRID) [PMID 36517590]; EZR (IntAct/BioGRID) [PMID 29568061]; FBXO32 (BioGRID) [PMID 33462405]; FGFR1 (IntAct/BioGRID) [PMID 35384245]; FGFR1OP2 (BioGRID) [PMID 33961781]; GARRE1 (IntAct/BioGRID) [PMID 28514442, 33961781]; GAS7 (IntAct/BioGRID) [PMID 16055720]; GBF1 (BioGRID) [PMID 31519766]; GJB7 (IntAct/BioGRID) [PMID 28514442]; GPR182 (BioGRID) [PMID 33961781].
NCKAP1 interacts with GRB2 (IntAct/BioGRID) [PMID 21706016]; H1-10 (BioGRID) [PMID 35271311]; H2AC18 (BioGRID) [PMID 35271311]; H2AC19 (BioGRID) [PMID 35271311]; H2AZ1 (BioGRID) [PMID 35271311]; H2BC5 (BioGRID) [PMID 35271311]; HDAC6 (BioGRID) [PMID 35676659]; HNRNPH1 (BioGRID) [PMID 26760575]; HOMER1 (BioGRID) [PMID 35271311]; HOMER3 (IntAct/BioGRID) [PMID 28514442, 33961781]; HOOK1 (BioGRID) [PMID 28718761]; HSPA5 (BioGRID) [PMID 35271311]; HSPA8 (BioGRID/HPRD) [PMID 9463375, 32687490, 35831314]; HSPB9 (IntAct/BioGRID) [PMID 26186194, 28514442, 33961781]; HSPH1 (BioGRID) [PMID 35831314]; HUWE1 (BioGRID) [PMID 25147182]; IKBIP (IntAct/BioGRID) [PMID 28514442]; KRAS (BioGRID) [PMID 34079125]; KRT18 (DIP) [PMID 24357318]; KRT19 (DIP) [PMID 24357318]; KRT8 (DIP) [PMID 24357318]; LAMP1 (IntAct/BioGRID) [PMID 29568061]; LARP7 (BioGRID) [PMID 26725010]; LCP1 (DIP) [PMID 24357318]; LHX4 (BioGRID) [PMID 33961781].
NCKAP1 interacts with LIMA1 (DIP/BioGRID) [PMID 24357318, 35831314]; LMBR1L (BioGRID) [PMID 31073040]; LRRK2 (IntAct) [PMID 31046837]; MAP3K2 (IntAct/BioGRID) [PMID 32707033]; MAPT (IntAct) [PMID 35063084]; MCM4 (BioGRID) [PMID 22863883]; MECR (BioGRID) [PMID 35271311]; METTL14 (BioGRID) [PMID 36597993]; MPPED2 (BioGRID) [PMID 33961781]; MYC (BioGRID) [PMID 29467282]; MYL6B (BioGRID) [PMID 35271311]; MYO16 (IntAct/BioGRID) [PMID 21946561]; MYO18A (DIP) [PMID 24357318]; NCK1 (BioGRID/HPRD) [PMID 11418237, 33961781]; NCK2 (IntAct/BioGRID) [PMID 26186194, 28514442, 33961781]; NHS (BioGRID) [PMID 33961781, 35271311]; NHSL1 (DIP/BioGRID) [PMID 24357318, 33961781, 35271311]; NHSL2 (IntAct/BioGRID) [PMID 28514442, 33961781, 35271311]; NHSL3 (BioGRID) [PMID 33961781, 35271311]; NLGN1 (IntAct) [PMID 24439376]; NPM1 (BioGRID) [PMID 35271311]; NTRK1 (BioGRID) [PMID 25921289]; NXN (IntAct/BioGRID) [PMID 27173435]; NYAP1 (BioGRID) [PMID 21946561]; NYAP2 (BioGRID) [PMID 21946561].
NCKAP1 interacts with P4HA1 (BioGRID) [PMID 35271311]; PARP1 (BioGRID) [PMID 35013556, 35271311]; PCDH10 (IntAct) [PMID 24439376]; PCDH17 (IntAct) [PMID 24439376]; PDCD4 (BioGRID) [PMID 35831314]; PFN2 (BioGRID/HPRD) [PMID 9463375, 35831314]; PIH1D1 (BioGRID) [PMID 28515276]; PIK3C2A (DIP) [PMID 24357318]; PLEKHA4 (BioGRID) [PMID 31091453]; PNN (HPRD) [PMID 14578391]; POLA2 (BioGRID) [PMID 35831314]; PPP2CA (BioGRID) [PMID 35271311]; PRKN (BioGRID) [PMID 35256949, 35509820]; PRSS21 (HPRD) [PMID 16055720]; PSMC2 (BioGRID) [PMID 35831314]; PSMC3 (BioGRID) [PMID 35831314]; PSMD6 (BioGRID) [PMID 35271311]; PURA (BioGRID) [PMID 35831314]; RAC1 (IntAct/DIP/BioGRID/HPRD) [PMID 9148763, 12181570, 19363480, 21107423, 31871319]; RAC2 (BioGRID) [PMID 31871319]; RAC3 (BioGRID) [PMID 31871319]; RARA (BioGRID) [PMID 35271311]; RHOA (BioGRID) [PMID 31871319]; RHOD (BioGRID) [PMID 31871319]; RHOF (BioGRID) [PMID 31871319].
NCKAP1 interacts with RIN3 (IntAct/BioGRID) [PMID 32552912]; RNF4 (BioGRID) [PMID 29180619]; ROCK2 (BioGRID/HPRD) [PMID 9463375, 35831314]; ROR2 (IntAct/BioGRID) [PMID 35384245]; RPN2 (BioGRID) [PMID 36168628]; RYK (BioGRID) [PMID 21875946]; SFSWAP (BioGRID) [PMID 35831314]; SGF29 (BioGRID) [PMID 33961781]; SGK3 (IntAct/BioGRID) [PMID 32707033]; SIK1 (IntAct/BioGRID) [PMID 32707033]; SIRT7 (BioGRID) [PMID 22586326]; SPG11 (BioGRID) [PMID 33961781]; SPP1 (BioGRID) [PMID 22779921]; STAU1 (BioGRID) [PMID 30948266]; STIP1 (BioGRID) [PMID 33239621]; STK16 (IntAct/BioGRID) [PMID 32707033]; STK26 (BioGRID) [PMID 35831314]; STK38 (IntAct/BioGRID) [PMID 32707033]; SYN1 (HPRD) [PMID 9463375]; SYN2 (HPRD) [PMID 9463375]; TCF4 (IntAct/BioGRID) [PMID 25609649]; TIMM50 (IntAct/DIP/BioGRID) [PMID 24357318, 28514442]; TIPARP (BioGRID) [PMID 35439318]; TMEM17 (IntAct/BioGRID) [PMID 26638075]; TOLLIP (BioGRID) [PMID 33545068].
NCKAP1 interacts with TRIM28 (BioGRID) [PMID 29955894]; TRIM67 (BioGRID) [PMID 36215168]; TTC28 (BioGRID) [PMID 35271311]; UBXN11 (IntAct/BioGRID) [PMID 26186194, 28514442]; VASP (HPRD) [PMID 16055720]; VIRMA (BioGRID) [PMID 29507755]; WAS (HPRD) [PMID 16055720]; WASF1 (IntAct/DIP/BioGRID/HPRD) [PMID 12181570, 19363480, 21107423, 21946561, 24357318, 24439376 and 5 more]; WASF2 (IntAct/DIP/BioGRID/HPRD) [PMID 15048123, 16055720, 21107423, 24357318, 26344197, 33961781 and 2 more]; WASF3 (IntAct/DIP/BioGRID) [PMID 24357318, 28514442, 33961781, 35271311]; WASL (HPRD) [PMID 16055720]; WDR5 (BioGRID) [PMID 33022573]; WEE2-AS1 (BioGRID) [PMID 36123327]; WIPF1 (HPRD) [PMID 16055720]; WIPF2 (HPRD) [PMID 16055720]; WWP2 (BioGRID) [PMID 31048545]; YWHAB (IntAct/BioGRID) [PMID 15324660, 17353931, 24255178, 28514442, 35271311, 35831314]; YWHAE (BioGRID) [PMID 35271311]; YWHAG (IntAct/BioGRID/HPRD) [PMID 15324660, 17353931, 28514442, 33961781, 35271311, 35831314 and 1 more]; YWHAH (IntAct/BioGRID) [PMID 28514442, 33961781, 35271311, 35831314, 36931259]; YWHAQ (BioGRID) [PMID 35271311]; YWHAZ (IntAct/BioGRID) [PMID 17353931, 35271311]; ZNF511 (IntAct/BioGRID) [PMID 26186194, 28514442, 33961781]; ZNF746 (BioGRID) [PMID 25315684]; ZRANB1 (BioGRID) [PMID 35944360].
NCKAP1 is in a complex with ABI1 (CORUM) [PMID 15070726]; ACTB (CORUM) [PMID 9463375]; BRK1 (CORUM) [PMID 15070726]; CYFIP1 (CORUM) [PMID 9463375, 15070726]; DNM1 (CORUM) [PMID 9463375]; HSPA8 (CORUM) [PMID 9463375]; PFN2 (CORUM) [PMID 9463375]; RAC1 (CORUM) [PMID 27432794]; ROCK2 (CORUM) [PMID 9463375]; SYN1 (CORUM) [PMID 9463375]; SYN2 (CORUM) [PMID 9463375]; WASF2 (CORUM) [PMID 15070726]; WASF3 (CORUM) [PMID 27432794].